Organism: Candida parapsilosis CDC317
Source: Gene Ontology annotations
Aspect: biological process
Evidence codes: IEA electronic annotation

Genes annotated directly (1):
- CPAR2_802240 (uncharacterized protein): acts upstream of or within, IEA

GO term: biotin import across plasma membrane
The directed movement of biotin from outside of a cell, across the plasma membrane and into the cytosol.
Identifier: GO:1905135
Synonyms: biotin import into cell
Parent terms: is a biotin transport; is a vitamin transmembrane transport; is a import across plasma membrane; is a carboxylic acid transmembrane transport
